7BS N2-guanosine RNA methyltransferases
Homo sapiens, HGNC gene groups

References: PMID:39351878.

Identifier: HGNC group 3363
Parent terms: subgroup of 7BS DNA/RNA methyltransferases

Members (3):
- THUMPD3 (THUMP domain 3 tRNA guanosine methyltransferase)
- TRMT11 (tRNA methyltransferase 11)
- THUMPD2 (THUMP domain 2 tRNA and snRNA guanosine methyltransferase)
